Organism: Homo sapiens
Source: miEAA, miRTarBase mature

microRNAs (91):
hsa-let-7a-5p, hsa-miR-10b-5p, hsa-miR-1229-3p, hsa-miR-1236-3p, hsa-miR-1273h-5p, hsa-miR-128-3p, hsa-miR-1295b-5p, hsa-miR-149-3p, hsa-miR-151a-3p, hsa-miR-186-5p, hsa-miR-1912-3p, hsa-miR-24-3p, hsa-miR-2467-5p, hsa-miR-27a-3p, hsa-miR-28-5p, hsa-miR-302a-5p, hsa-miR-30b-3p, hsa-miR-30c-1-3p, hsa-miR-30c-2-3p, hsa-miR-3130-5p, hsa-miR-3188, hsa-miR-32-5p, hsa-miR-342-3p, hsa-miR-3617-5p, hsa-miR-3689a-3p,
hsa-miR-3689b-3p, hsa-miR-3689c, hsa-miR-375-3p, hsa-miR-3975, hsa-miR-4259, hsa-miR-4316, hsa-miR-4425, hsa-miR-4482-5p, hsa-miR-4659a-3p, hsa-miR-4659b-3p, hsa-miR-4709-3p, hsa-miR-4710, hsa-miR-4728-5p, hsa-miR-4753-3p, hsa-miR-4778-3p, hsa-miR-484, hsa-miR-485-5p, hsa-miR-548a-5p, hsa-miR-548ab, hsa-miR-548ad-5p, hsa-miR-548ae-5p, hsa-miR-548ak, hsa-miR-548am-5p, hsa-miR-548ap-5p, hsa-miR-548aq-5p,
hsa-miR-548ar-5p, hsa-miR-548as-5p, hsa-miR-548au-5p, hsa-miR-548av-5p, hsa-miR-548ay-5p, hsa-miR-548b-5p, hsa-miR-548bb-5p, hsa-miR-548c-5p, hsa-miR-548d-5p, hsa-miR-548h-5p, hsa-miR-548i, hsa-miR-548j-5p, hsa-miR-548k, hsa-miR-548l, hsa-miR-548o-5p, hsa-miR-548w, hsa-miR-548y, hsa-miR-5580-3p, hsa-miR-559, hsa-miR-5591-3p, hsa-miR-571, hsa-miR-590-3p, hsa-miR-641, hsa-miR-6515-3p, hsa-miR-6779-5p,
hsa-miR-6780a-5p, hsa-miR-6785-5p, hsa-miR-6788-5p, hsa-miR-6799-5p, hsa-miR-6809-3p, hsa-miR-6840-3p, hsa-miR-6875-3p, hsa-miR-6883-5p, hsa-miR-6884-5p, hsa-miR-7-5p, hsa-miR-7106-5p, hsa-miR-766-5p, hsa-miR-7855-5p, hsa-miR-8054, hsa-miR-887-5p, hsa-miR-942-5p

microRNA set: SETD7
